Apolipoprotein A-I associated Amyloidosis
Homo sapiens, DISEASES (Jensen lab), knowledge channel; confidence from 1 to 5

Identifier: AmyCo:17

Genes annotated directly: confidence 4, AmyCo (12):
HBB, DCD, AZGP1, SERPINA1, TTR, HBZ, APOA1, ACTB, LACRT, APCS, ALB, EEF1A1
